microRNA: hsa-miR-15b-5p
Species: Homo sapiens
Database: ENCORI (starBase), predicted sites supported by Argonaute CLIP-seq

Targets (2735):
RIMKLB, LUZP1, SPTY2D1, MBTPS2, CPEB4, SPEN, B3GALT6, TBC1D9, SLC68A1, POM121C, CREB3L1, SPRY4, CNRIP1, MTCL1, LAMP1, TSPAN17, PIK3C2A, CARNMT1, PDE3B, DOT1L, EIF2AK2, CACUL1, PCNX1, ZNF264, VEGFA,
FRK, HCFC1, TMPPE, RAPGEFL1, ICMT, RBSN, TDP1, CNIH1, CDK17, C1orf226, HOXC11, OIP5, CAB39, SOX13, APOD, TMEM100, GSE1, YWHAH, DACT2, UAP1L1, MAPK3, DIRAS1, EZH1, GAREM1, PCSK6,
COL4A1, NEURL4, NBR1, SSRP1, POM121, THBS1, E2F3, TOP3A, C2orf42, CPEB2, SCN2A, GPATCH2L, ITGA2, CDR2, AASDHPPT, SMPD1, CPNE1, PRELID3B, TERF2IP, CRKL, TELO2, RTF1, ASXL1, UQCRC2, MTARC1,
BCL7A, AP3M1, GIMAP1-GIMAP5, NUP58, VPS36, CHIC1, EIF1AX, CD151, ARHGAP18, HNRNPA0, ENTR1, SLC16A6, SH3PXD2A, GPAT4, WAPL, ETS1, IRF2BPL, RAD50, TAOK1, TMEM63B, COPS7A, LY6E, PFKFB4, G2E3, TECPR2,
EIF4E, PTPRJ, ADGRG6, GRB10, BLOC1S6, DENR, KMT5A, GNB1, AC124312.1, DIP2A, GBA2, TLL1, EXD3, KXD1, ZBTB44, SEPTIN3, AL136295.5, BCL2L13, NCOR2, SPRYD3, FAM89A, DHX30, CDIPT, SON, PPIF,
SUSD6, PHB1, VPS37C, H2AZ2, UBFD1, HMGB3, DDIT4, KCTD8, TICRR, STX4, PPP1R3B, MTHFR, JUP, DDX52, CAMKK2, DGKA, GPR137, GTF3C4, FURIN, GPX1, FKBP5, VAT1, ERG28, ARHGAP5, NOTCH2,
RAPGEF1, CYBC1, GTPBP1, TM4SF1, PPTC7, ZDHHC17, DVL1, ANKIB1, FMNL3, LCORL, CSRNP2, ZFYVE1, SPATA2, STK35, ARHGEF12, PIM2, TSPAN5, LYPLA2, GCHFR, TTLL4, HNRNPA1, PSKH1, TOM1L2, NUAK1, CDH1,
TAF7, GNAI3, DDX6, NACC1, TNRC6B, STARD7, CDC42, G3BP2, TMEM121B, TMEM219, AGPAT5, RSF1, HMCES, SMIM11, THEM6, MAMSTR, GOLM2, UBN1, ALB, RHOG, IPO8, NOC2L, MRPL4, HOXC8, LAMP2,
KLHL28, PHKA1, DNAJA2, CELF1, ENPP4, TFAP4, RAB11FIP2, ZBTB39, ADSS2, SEC14L1, ZNF117, GYS1, ZNF106, TMED10, SNX11, GRK2, FRY, WDR26, PHC3, TRANK1, AK9, KIF1C, AGO2, MAP1S, NYNRIN,
SLC5A1, SCOC, CLDN12, ZBTB40, TMEM268, CDC14A, SRPRA, SORBS2, AQP11, AEBP2, SERF2, DAGLA, CCDC88C, NIPA1, MOSMO, TBL1XR1, WNK2, RASGEF1B, REV3L, HSPG2, PCDHA8, CDS1, H2BC21, DCAF10, NT5DC3,
FAM222B, ANKRD12, ARSB, MMP3, UBE2E1, KPNB1, DEDD, RAB4B, SYNRG, CHD9, PABIR2, ACAD9, AGRN, SYDE1, NRP2, HIVEP2, CDC42EP2, RPS6KB1, CRTC3, MAP3K2, CDKN2A, MAP2K2, ZFP28, SLC2A13, UBE2B,
LAMP3, SEPTIN11, ENSA, RAPGEF2, ZNF346, PEDS1-UBE2V1, DLC1, ZNF148, ESRRA, PTCH1, MYO1G, FASN, UNC119B, ADARB1, CHUK, PPARGC1A, CDKN1A, PISD, CAMTA1, UQCC1, RRAS2, HIPK3, NR2F6, JCAD, TENM2,
ZNF622, TXLNG, ZBED6, SLC22A15, RBM23, ANKRD46, LTBP4, RLIM, ALKBH5, SAMD8, TRIM37, YWHAQ, FADS1, ATPAF1, RBM4B, SLC45A3, BTF3, RNF152, PLPP1, PIK3CB, MACC1, SSH3, PNP, PPP1R12C, RAB11FIP5,
RBPJ, RABGAP1, IGF1R, EIF1AD, HID1, ELF4, SKI, CLASP1, PLXNB2, HAS3, TMEM161B, CARM1, TNFRSF10B, DYNC1I1, XRCC2, SF3A1, BCL2L2, PAPPA, ZNF501, CARHSP1, QSOX1, KIF18B, AKIRIN1, RAB14, CD99L2,
CDC27, DNAJC9, SPTAN1, ABCF2, SUZ12, CNKSR3, TPM2, WASL, IGF2R, MAP4, JAGN1, PDLIM5, B3GAT3, USP32, DMTF1, FBXO10, AFAP1, OTUB1, TPM3, USP19, RASEF, ARHGAP19, MYH10, BAZ1A, C1orf21,
PTPN4, TGFBRAP1, SLC36A1, TRIP11, YTHDF1, PCTP, SGMS2, TNFSF9, CCT7, NEXMIF, RHBDL1, ZNF701, ARHGAP17, CEMIP2, ESRRG, SAT1, COL1A2, ZNF217, KDM6A, TBC1D10B, AC006030.1, AGPAT3, SHMT1, ENTPD1, PDCL,
PDPR, ZBTB47, SEC22C, ZFAND3, SUMO3, DLL4, SOCS6, TNKS, USP31, PRUNE1, LRIF1, ABCB6, NOL4L, DEF8, PSMD7, KMT2D, KCTD5, PAFAH1B1, SAV1, POLDIP3, EFCAB14, SLC41A2, AKT2, JADE1, ZDHHC23,
PPM1A, GRAMD2B, AL096711.2, ISLR, RAF1, ARL2, CIPC, PPP6C, IGHMBP2, KCNN4, SNURF, ATP6V1G1, SLC6A15, MANBAL, YIF1B, RHPN1, TLN1, DCUN1D1, GPC3, SLC25A39, RAB8A, SEMA3B, ARL1, EEIG1, MTMR9,
KARS1, TSC22D2, SLC47A1, LAMC1, TTC17, NARF, SNX17, PLEC, USP37, SLC11A2, CDV3, DCTN4, SLC60A1, BCL2L11, GMPR2, RNH1, GLT1D1, TRIB1, TACC1, TBPL1, RNF31, ETV3, IRF4, NFE2L1, CANT1,
PRKAA1, MPZL1, SLC6A8, FEM1C, GUF1, TMEM250, CYP26B1, ZC3H12C, LAPTM5, RNF217, TBC1D16, IRF1, HMBOX1, PTPRF, DIPK2A, MYT1L, PGS1, GRIN1, UBE2K, GDI2, SAMD4A, UBE4A, ADAMTS6, RPP25, POC1B-GALNT4,
GLMP, AKAP12, ZBTB46, FRYL, XRN1, DCAF7, MCM2, ABCF2-H2BK1, CHM, ARHGAP35, SMG5, RFWD3, FOXK2, HNF4A, BTAF1, CKAP4, SRRM4, AL136295.4, FARSA, SRPX, EML4, BIN1, WDR47, TBP, PIP5K1C,
PEAK1, RIC8B, VANGL1, DLL1, TAB3, CCNT2, SELENON, SLC46A1, DGCR2, BICD1, KIF1B, PCDHA2, CABYR, FOSL2, GOLIM4, DMTN, BAG3, SLC2A4, BAHD1, OSBPL3, KCTD2, UPF1, GOT2, MSL1, RBBP6,
B3GNT2, FHL1, ATP1B1, PTPN1, SPTLC1, STIP1, TMEM87B, DBI, PPARA, EXOC1, PLXNC1, CAND1, GNAS, MAMDC2, PHYHIP, WDR82, ZSCAN22, ASB13, SCAMP4, SLC25A36, FOXP4, IL10RB, CYFIP1, XPC, AP1S3,
GALNT4, DENND6A, MN1, ID3, STX1A, TMEM33, ANXA11, HPS3, KMT2E, USP3, DYNLL2, APC, SNN, GGA3, MRPL11, EIF1AY, SNX1, PALM2AKAP2, ARHGDIA, SLC39A14, RANBP3, RALGAPB, ZNF609, PHIP, PHF20,
SGK1, SNAP23, TRIM44, GNL3L, EPB41L1, FDFT1, IRS1, CCDC78, TMCC1, FLCN, IPO4, MOB4, CCDC50, WDR75, UBE2O, GNAQ, PDAP1, CGN, KCNC4, SEMA6D, LPIN2, FANCI, RRP1B, RAD23A, TMEM167B,
AP1S1, PIKFYVE, AVL9, OXSR1, SRSF5, WARS2, PKN2, MED26, LITAF, FKRP, FAT4, YAP1, VCL, MLXIP, COX10, QSOX2, UBL3, AP3D1, LDOC1, SNX9, DOP1B, KIF23, EFR3A, CSF1, SOWAHC,
TVP23B, TSPYL2, AC092143.1, SMAD7, ATP6V0E2, SLC66A2, SESN3, CCDC174, SHOC2, SIK2, HNRNPH3, TUSC3, DPYSL3, ERF, RET, CTDSPL, SRGAP1, EP400, STK38L, ATP11C, ZBTB33, CNPPD1, GOLGA3, SMURF2, KCNJ11,
LAMTOR4, ROCK2, ADRB2, DDX3Y, LRRC57, RAB11FIP1, AP2A1, NXPH1, GIT1, TPRG1L, TSPYL5, GALNT1, TP53INP2, EZR, PPP3CB, PAQR3, C2orf68, HEG1, ETFRF1, PAFAH1B2, DUS1L, CD48, LRPAP1, CD80, WDR33,
STXBP3, UQCR11, POLR1F, TRIM35, TP53BP2, PEDS1, SLC38A12, ADNP2, MMD, TTC23, ECHDC1, ATF7, ERAP1, NSD2, NMNAT2, HELZ2, LSS, ADRA2C, GPR63, RNF24, VDAC1, CYB561A3, NFAT5, ADAR, NUP98,
SYS1, YWHAE, MECP2, NHLRC2, MRPL19, CACNA2D1, NFIB, RGL1, CCNE2, ARMCX2, ARK2N, BLCAP, SFXN1, CARD19, BPNT2, FHIP2A, PTBP3, CHD6, BOD1, RAD23B, DYRK2, MGAT4A, TMEM184B, YIPF4, RNF213,
PEX12, SLC25A37, RPL28, AC068946.2, BCL2L2-PABPN1, ABCB8, COMMD9, HELLS, SSR1, IL2RB, ATP8A1, RREB1, TYRO3, PTGR3, BRI3, BUB3, SLC7A2, DENND4A, LATS2, SBNO2, KCTD20, NACC2, PIAS1, DUSP6, NNT,
KLC1, AP1S2, DTD2, TMEM70, TP53INP1, ZNF275, SLC9A1, SMIM13, CARD10, XPNPEP3, RTL8C, TMEM43, SFXN2, ANAPC5, TAOK2, DYNLT3, CCND2, NBAS, PPP1R16B, ACVR2A, TTPAL, NAA15, PLPP2, GFAP, PIP5K1A,
OCRL, CPSF6, ETV6, GNPTAB, GLTP, PHACTR2, HACD3, WDR4, RSBN1, AL121758.1, ABCB1, MYO5A, REEP3, SGCA, AP000944.5, LRRC58, HOXC13, BRD1, ARFRP1, HGSNAT, CNOT6L, SCD, ZBTB20, BCL9, DEPTOR,
PITPNA, RBM33, MGRN1, FAM50A, ITGB8, CBFA2T3, SLC35E1, BPTF, IAH1, PER1, CDK12, KPNA6, PDE4D, XPO6, SLC38A9, IRF2BP2, LY9, HECTD1, PRDM4, PTGFRN, PLPPR2, PHF3, CRAMP1, HEATR5A, NMT1,
UBE2H, NPRL3, LFNG, MAPK8, TNIK, TBC1D13, LMAN1, PPT1, UFC1, PCDHA12, FBXL20, ABLIM1, MMS19, ZSWIM1, AGAP3, NBN, UBAP1, GFPT1, SLC2A8, CADM1, RPRD2, PCMT1, CBX5, TFPI2, PGAP6,
ADD1, ZNF362, U2SURP, QSER1, OTX1, COG3, MTMR4, RNF138, AC046185.1, PEG10, PSMD9, GPAM, TMEM87A, OXSM, EMC6, HSPB7, B4GALT5, DHX33, C1QB, PLSCR4, DSEL, TTC38, HIC2, ELOVL5, PCGF5,
CKB, IRAK2, SOD2, NUDCD3, SYVN1, SOS2, KPNA1, NUP188, FAM168A, INSR, POLR1A, ILF3, ZNF212, TSC22D3, NDUFS7, ZRANB1, CDC42SE2, CDC37L1, LRCH3, STAT3, TK2, DENND11, IL4R, SCN2B, SLC5A3,
TMEM45B, SNRPN, RAB10, WIPF1, SIAH1, ZNF436, RGMA, PGAP3, MED15, THAP6, SHPRH, CSRNP1, AMMECR1, PFKM, CPEB3, CCNF, PVR, SYNJ1, PPP1R2, RNMT, MAN2A2, DBNL, PIGB, STX5, PYM1,
KCNK5, ZCCHC4, FERMT2, CEP170B, RAI14, NUAK2, ZNHIT6, ODC1, RPRD1B, MRRF, PI4K2B, ABCF3, RAB40C, SCRN1, DGKE, BACH1, MCC, PLEKHB2, JARID2, STXBP1, FAM199X, FUT1, LRATD2, MATCAP2, ST3GAL1,
ARHGAP1, MICU1, ERLIN2, CLDN4, STRN4, ZNF518A, RAB9A, HMGA2, ATP6V1B2, HDGF, SETD1B, DYNC1LI2, NF2, AL358472.7, SLC1A2, ZNF627, PRKAA2, AURKAIP1, STK38, SBNO1, PROX1, COP1, TRAK1, MAP1B, ACO1,
ZNF267, RNF122, APP, CCDC86, ORAI2, SMAD2, NISCH, JPH1, NLRX1, TBC1D14, STAM2, ZFHX3, LMAN2L, ZBTB11, SESN1, AC004687.2, EPB41L4B, SLC38A1, MCU, CERS6, ATXN1L, PCDHA9, PSME3, PDIA6, EIF4B,
KMT2C, FASTK, SOCS5, ARL5B, GATA2, POU3F2, EMILIN3, ASPH, CTSB, ACSL1, ROBO4, ANKRD50, MFRP, RHEB, JADE2, DVL3, TNFAIP1, ENAH, CUL3, DCUN1D4, PTPRN, UBA6, FAM234A, TMEM154, IRAK1,
TRAPPC4, PPM1H, SVEP1, MYEF2, PCDHA5, AL441992.2, SOX6, NAA30, PLPP3, CDCA5, SMAP1, ZFP36L2, KDSR, KIF21A, ZIM2, GLCE, PCNP, NUFIP2, ATP7B, AC010422.8, CCDC59, VTI1A, ATIC, SP2, ACSL4,
PLA2G15, ATP2B4, MIB1, UBE2W, PPP3R1, ZKSCAN1, MAGI1, ASB1, RBM7, CHST14, TMEM126A, RTL8A, GAS2L3, KLHDC10, MNMIP1, SENP5, DDX5, HMBS, POLR3D, PLXNA2, API5, SEPTIN2, IGF2, FBLN1, TOB2,
ESPL1, OLR1, GPRC5A, C1QTNF5, PGD, ENC1, APLN, ATP13A3, PANX1, CALB2, USP53, PCSK1, BCL7B, SPECC1L, USP24, CHID1, PLAGL1, IER2, ARFGEF2, OTUD4, IVD, KIF2A, IARS1, CNOT11, FKBP1A,
MBNL2, TXLNA, PLEKHA5, DUSP1, USP6NL, M6PR, STRADA, CNOT6, RAP2C, PI4KB, PLRG1, UBN2, CHP1, SHISA5, IFNAR1, ACVR2B, LYPD5, HAUS3, NFYC, CASK, KATNAL1, FUBP1, MRPS16, MYL6, DUS4L-BCAP29,
PRR13, ARHGAP32, BTBD3, MME, FSTL1, ZNF134, CRK, BBC3, RNASE4, SLC39A9, NEMP1, GALC, CDCA4, CEBPZOS, ATG4A, CAVIN1, SULT4A1, GOLGA7, CTNNBIP1, CYBRD1, MAP7, PHC2, PLEKHA1, MLEC, RUSF1,
RNF144B, UBE3C, SDHAF2, SLC25A23, PHF5A, PRR11, BGN, PLPP6, ZNF652, PRKAR2A, LRIG2, TMEM127, LUC7L3, STEAP3, CAPRIN1, ATP1B2, CD58, ANKS1A, PTCD3, C12orf76, SLC35F5, TNPO1, TCAP, FOXO1, MTFR1L,
SLC17A5, B4GALT1, TSPYL4, NUP160, BRWD1, TLK1, DMPK, LIN28B, USP12, MAPKAPK5, HECTD4, FYN, ANKRD11, SORT1, ZMIZ1, ERC1, EVI5, LIPH, CAMSAP1, CLPX, CYP1B1, PCDHA4, CD274, RIC8A, ADAMTS5,
FAT3, CRACR2B, COQ6, SYNPO, RRAGD, PPRC1, ZDHHC16, PPM1K, SLC7A6, AMOTL1, PAX9, SARM1, BAP1, WBP11, APMAP, TET3, DEPDC1B, OSTM1, PABIR1, MYO1C, KANK1, SLC35G1, MEF2D, GET4, TRPC4AP,
SCAP, AADAT, ARL10, RARG, ACTR2, EXTL3, CTTNBP2, MYBL1, BOLA3, ATXN7L3B, NHERF2, IRS2, CLSTN3, ATAD5, C11orf68, ADAM10, EDC3, EPM2AIP1, FGFR3, HNRNPA2B1, ZBTB5, GSTCD, EXOC7, LRP6, RPS6KA4,
VEGFB, SNRPA1, AC093884.1, CCDC80, EDARADD, RPL18, NR4A1, RPUSD1, PLEKHG4, PLA2G12A, BACE1, SOX5, UHMK1, TBK1, GOLT1B, RPLP0, LLGL2, TMEM86B, FSTL4, SLC4A7, ONECUT2, TADA2B, CMIP, RCOR1, HAPSTR1,
WSB2, DNAJC5, SRPRB, ZBTB10, BZW1, VSIG10, MAP3K21, SIRPA, PHLDA3, PLEKHH1, CEP55, BTG2, PLEKHA3, FLOT2, AP3B1, SENP2, DZIP1, SLC25A38, UBTD2, LRRC14, CLDN6, EMB, PEX13, ELOVL7, VTA1,
SLC35A4, PYCR2, BLMH, DIXDC1, TIMP2, DICER1, KMT5C, EIF4EBP2, SELENOI, TRIP10, SCAMP1, EPB41L5, GMEB2, KBTBD2, HS6ST1, NFIC, ZDHHC22, ZDHHC7, MLLT1, ASPNAT, SLC38A4, EGLN2, CERK, MT2A, NPM1,
TRMU, KCNH2, DOCK5, FAM219A, VPS4A, AC007192.1, DLG1, RNF44, IVNS1ABP, MRPL50, ENG, POU2F1, OXA1L, AR, FAM107B, BRD4, PECAM1, MCF2L, IGF2BP1, CD164, TMEM135, ARAP2, DIAPH1, CAPZA2, FYCO1,
NCBP2AS2, FOXO3, PPP1R9B, KDELR2, WSB1, POLR2D, DAPK3, ZNF592, ENTPD6, ESRP1, SLC44A2, ENTREP3, QKI, PIP4K2C, PIM1, PEX10, TLE4, MZB1, RBMS1, SELENOS, IFRD2, TMTC4, PXDN, RIMS3, VPS13A,
ANGEL1, LANCL1, PPM1E, SREBF2, CHRM3, CD2AP, DDX17, TSC22D1, RTCB, PALS1, NAPG, PDP1, YIPF6, TARBP1, TEPSIN, CBX2, MLLT6, IGSF3, CHST3, MAPK1, RAI1, PDK2, FBXO21, AP001931.2, COL8A1,
SLC5A6, SLC41A3, ACSS2, XPO5, PPIL2, OAF, PPP2R5C, RGS5, CEP43, PPP1R12A, ZNF280D, KCNT2, SMARCA1, NAE1, RGMB, GAN, CALU, MBP, A1CF, ETV1, POPDC1, PPIA, PTPRD, SETD5, IPO7,
CEP170, STMND1, PPP2R1B, RBM15, NMD3, PLBD2, MGST1, CENPB, GBF1, FAM78A, SUCO, IKBKB, ARMC8, ZSWIM3, TMED8, RRAGC, C11orf24, PCDHAC2, ANKFY1, NFATC3, LRRC1, UBE2D3, KDR, SRCAP, ZDHHC24,
DPY19L4, TACO1, ELL2, NUP50, ATP6V0B, EIF3A, MOB3A, SLC39A1, ARRDC4, MAPKAPK3, ASNSD1, LRRFIP2, SRP68, TNS1, CLOCK, FGFR1, ZMYND8, PDGFA, GPM6B, ELK4, SMYD4, DKK3, RAB12, FOXF1, PKDCC,
TMEM181, PDXDC1, AC018809.3, FAXC, PC, JAM3, MAP2K1, ATG13, CLCN7, MAU2, TNFRSF1A, EPC1, CLSTN1, KCNG3, RICTOR, ZNF532, PPIH, RAB23, DDX54, CCND3, REEP1, FAM135A, DOCK4, OGT, HELZ,
CYREN, ERI1, RNF43, CTDSP1, NARS1, TBCC, CBX6, MRPL14, ZER1, TFRC, AKT3, SIX4, CDC25B, LRRTM2, KIAA1671, FRS2, MCFD2, WNT3A, TXN2, FGF9, MNT, FLNB, TBCCD1, WNT5B, SLC66A1,
USP15, EMC4, MTSS2, CD55, CFAP45, GTF3C3, RARS1, CYB561, FBXL18, FZD6, CD37, ERMP1, CDON, ZNF664, MMP16, NRARP, NCKIPSD, RETREG2, FOXD2, AMT, CDK4, ZYX, KIF3B, LURAP1L, NPTN,
NHSL3, ZKSCAN8, MEPCE, EFNB2, ZNF286A, ZCCHC2, EN2, AC132217.2, COA7, TNIP2, WBP1L, COPA, ZC3H11A, FERMT1, LARP1B, PKD1, TMEM255A, MAP2K3, DGKD, ZNF202, FAM133B, TMEM258, NOB1, SPTBN1, FAF2,
IPPK, GAA, HNRNPDL, NF1, CHAC1, AGFG1, SYDE2, N4BP1, PANK1, HSDL2, AL365205.1, THSD4, CTSF, APH1B, KPNA3, CDC23, AMER1, SLC19A2, CLTC, FGF2, MPP7, PIGT, PRKCI, CIC, INCENP,
CCSER1, LSM7, CTBP2, STK33, SLC6A9, ABHD2, SMAD5, CREG1, BET1L, RARB, PLAG1, SLC35B2, FHIP1A, CHRNE, XRCC5, ELL, DNAJC24, MRGBP, PTPA, QTRT2, SEMA7A, DCAKD, BCL9L, RAB1B, DPP8,
TTL, CCNE1, RGP1, ADAT2, AP1G1, PCDHA6, DAZAP2, COL6A2, GRAMD2A, SDC4, PRRC2C, SVIP, CHD2, PARM1, WWP2, CBFB, USP9X, SLIT2, HK2, CDC37, VPS37B, VMA21, ATG9A, TUBA1A, SFT2D3,
SINHCAF, SCAI, ZC3HAV1L, DLD, GOLGA4, NCAPD2, EXT1, IL6R, BAIAP2, DNM1L, RMP64, UTP25, CMPK1, SYT14, PRKAR1A, EPHA7, RTL10, AK4, SESN2, UBR3, BTRC, AREL1, CBL, USP14, ZNF445,
ZMYM2, SNRK, DDHD2, NEO1, NRN1, PURA, CCDC47, TSC1, XPO7, CCNYL1, NFE2L2, TANC2, MTURN, VPS51, FNTA, IRS4, ESYT1, SRSF9, CPSF7, SLC46A3, VDAC3, IL1R1, PAM, TBC1D7, UGT8,
MEX3C, ZMYND11, BRWD3, TMEM229B, EIF4G1, USP13, PCDHA11, FIGNL2, RGS2, G6PD, TSEN15, SPARC, ANLN, PPM1F, STX3, FN3KRP, DAPK1, TBC1D8, ZHX1, CA2, SURF4, PCDHA3, ELMOD1, PAPOLG, TGFBR3,
DMWD, TCP1, KIAA0319L, PRKAG2, GALNT7, MIDEAS, ST3GAL4, PRPS2, HOXA3, SLC9A6, CTDSP2, LOXL2, AJUBA, RANGAP1, ABI2, ACSL3, LTBP1, SH3BGRL2, PCDHAC1, CLU, EEFSEC, GRB2, PELP1, GORASP2, SF3A2,
WASF2, POLD3, TM7SF3, UTRN, PDPK1, PIM3, ISCA2, EIF2AK1, PPP6R3, SLC6A11, TCTN1, SNX16, RBFOX2, NUCKS1, FKBP9, UBE2Q2, PARD6B, TXNIP, CLCN5, SETD3, FHDC1, WDTC1, NFIX, MAP3K9, GLUD1,
DYRK1A, CXorf38, PNPLA6, VTCN1, ZDHHC18, TMBIM6, ARFGEF1, LRRC47, INPP1, SLC2A3, SSU72, VCPIP1, ATP11A, XPR1, IL18BP, UBE2Q1, ATG14, RACGAP1, TFAP2A, GCC2, ANKRD40, CDC42BPB, CRELD1, SMARCD2, GORASP1,
TMEM109, RAB3B, COPS7B, VPS33B, TUBB3, SERPINB2, VEZT, LIMS1, ATP13A2, PPP1R12B, UNKL, TRIM66, HAS2, ABCC5, LTAP1, ASH1L, MED1, PIK3R2, PYGO2, ANKRD17, SLC7A1, MIER2, STK40, DAG1, WDR83OS,
ANKRD13B, KIAA0408, MACO1, UBE4B, MCRIP2, ASCC3, FNIP2, VAMP1, SMYD5, BCAP31, MMACHC, TOMM20, PTDSS1, PCDHA13, TBC1D31, KIF5A, KAZN, ATOX1, RPL14, AXIN2, USP38, HSPA4L, CCNJ, RIF1, SPTBN2,
SLC9A8, STYX, THY1, MEGF9, IRF2BP1, ITGB5, PARP12, EIF4H, MON2, ZNF33B, SLC25A22, CARS1, ALG3, MICALL1, CMC4, BRK1, FBXW7, MIEF2, HINT1, RAB4B-EGLN2, TOLLIP, ING5, ADCY1, ITSN2, PHF19,
YTHDC1, FAM81A, P3H2, FGFR4, MST1R, CTNND1, STX16, MED22, ANKRD33B, PDK4, LARGE2, KIF1A, NECAP1, RGS3, PCYT1A, CLDN1, ARHGAP12, DYRK1B, RAB6B, NUP133, BAG5, TMEM178B, CREB1, TRAPPC2B, GID8,
RNF168, GAPVD1, TCF4, MAP2K7, TPM1, LMOD1, KLF7, FNIP1, GOLGA1, FSD1, URGCP, AMOTL2, INO80B-WBP1, SMURF1, ZCCHC3, ZNF503, PALD1, ESR1, SNRPB2, FKBP1C, FAM110C, NCAM1, CORO1B, PRTG, SCAMP5,
NID1, APLP2, PIAS2, GFRA1, UBE2I, WNT10B, EID1, TRAF4, RNF8, UBP1, ST6GAL1, RNF216, USP7, GPATCH8, ARMCX1, SPINT2, CTTN, MTAP, ANKRD13D, PPIL4, CLIP4, PAK2, IBTK, PDZD8, TIMM10B,
PTBP1, ATP6V1C1, WDR37, ZKSCAN2, PPARGC1B, PABPN1, SKIL, NAA60, HRK, FBXO33, CDS2, PPM1D, TFAP2C, CIBAR1, WBP1, SNAP47, TARBP2, CAP1, PBDC1, AGO1, TMEM259, PCOLCE, TARS2, NECTIN2, MRPS2,
HEY1, ILRUN, ITPRIPL2, MTMR1, RNF149, GABARAPL1, ADGRL2, MLPH, USP25, SRXN1, MXD3, RFX1, DTX2, CYP3A5, RASSF8, CDK6, CHMP4B, ATP5MC3, KMT2A, PNRC2, ZFYVE26, DHCR24, MINK1, EFNA3, GNAL,
CLN8, QPRT, NFKB1, NCS1, WBP2, CDK5R1, SNTB2, IP6K1, TRAM2, ANKRD52, ELOVL1, KIF5B, ZFHX4, KLC2, KCTD3, GNG7, ATP2B1, TMEM41A, SLC44A1, TSR3, EIF2B1, ZNF326, PTK2B, DLG3, RANBP10,
BACE2, RMDN3, CHORDC1, AUP1, ECSCR, CFLAR, PPFIA3, MPZL3, FNDC3A, THUMPD1, BCL2, MKNK1, ISOC1, PRKACA, ZMAT3, GRIA2, GLIPR1, MAP3K4, ZNF91, TPPP3, PAN3, FAM91A1, SUN1, CA8, RNF111,
THEMIS2, MBNL1, GCC1, PANK2, HSPA8, GTF2H1, GOLGA2, UBE2QL1, LRRC32, DUSP2, SLC7A5, HAGHL, CCNT1, BTLA, JOSD1, USP42, UHRF2, VAPB, FECH, GATAD2A, PCID2, ECHDC3, SH3BP4, CDC14B, TNFAIP3,
APAF1, ALDH1A3, MTRR, LRP12, MRPL37, NABP1, SF3A3, PAGR1, SH2D3C, SLC30A10, CNOT7, NRBP2, ZNF397, CA12, ADAMTS1, MED13, NSMCE3, MON1B, MAFK, MYLK, PFKL, MED11, ARNT, RCE1, PHAF1,
PTK7, ZNF512B, LRRC3, SESTD1, CCT2, BRMS1, CCDC85C, CREBZF, AGA, CACNA1I, YOD1, BIRC5, GRAMD4, RORA, COXFA4, SEL1L, WDCP, CNNM2, RAB11FIP3, AC022384.1, TMEM138, NBEA, TMEM123, CAST, ZNRF2,
NRBP1, ATP2A2, ASAP1, MPRIP, CDCA7L, MOB3B, RASSF5, MPP2, EIF5B, HBP1, RTF2, PIEZO2, PLEKHG3, VASP, EGLN3, MPC1, GPBP1L1, BX470111.1, IHH, EDA, AL031708.1, TMEM130, UBE2R2, SRSF2, FXR2,
AC106886.5, SERP1, KATNB1, MAPRE2, BID, PDRG1, AFF4, NDST1, JUNB, GLS, ERRFI1, GOSR1, PCDHA7, LPP, NSD1, TXNDC5, CHEK1, METTL16, EDRF1, MYO5B, AP2B1, SUGT1, HGH1, UCP2, RNF125,
SPPL2B, DHTKD1, AC084337.2, NAA25, CMTR1, ZFP1, PCDHA1, IGF2BP3, SLC20A2, SRRM1, EIF2S3B, E2F7, AC104452.1, ZCCHC24, MDN1, CBX4, GRK3, FNDC3B, NR2C2, KLHDC3, DSG2, EXT2, IFNLR1, TOR3A, CPD,
NSMF, CSDE1, BHLHE40, CACNA2D3, DRAM1, WDR20, FBXO22, LCOR, MAP3K7, RBM12, IQGAP1, FHL2, PPIG, NHSL1, TCAIM, SP1, CYP2S1, PERP, JPT2, NECTIN1, CNTNAP1, AAGAB, SLC39A10, BSDC1, OGA,
DUSP3, COPZ1, MTMR3, RHOBTB2, SATB2, PDE4A, SIK1, PPP2R2D, CAP2, PLXNA1, PWWP2B, XIRP2, CUL2, ZNRF3, CCND1, UNC5B, RTN3, CALM1, LRRC61, GDA, SHC2, SAMD10, KITLG, GTF3C5, ZFAND5,
SRSF1, MFAP3, SNCG, GATC, RYBP, PMPCB, STX6, SQSTM1, TRIM11, TBC1D2B, MIGA1, BDNF, SLC12A2, PIK3R1, CSTB, BCAS1, RNF10, MIA-RAB4B, PAICS, NAV1, BAG1, COL1A1, FAM193B, ATXN2, C15orf40,
QARS1, SRSF11, TMEM248, NAT10, WEE1, FZD4, PLXND1, CLPB, PBX3, MRPL35, ZBTB7B, AKAP11, MAPK9, RUNX1T1, SH2B3, LRSAM1, ARHGEF9, ATRX, SEC24A, LCP1, CAAP1, MAPRE1, GSK3B, SMAD3, PLD1,
CEP85, STXBP5, C5orf24, FOXP2, FADS2, TBCEL, PGAM5, HIC1, TBL1X, TAF9B, SHC3, CC2D1B, ACBD5, PCDHA10, DESI1, PTBP2, DNAJA1, NPLOC4, COBLL1, CCDC6, SRP72, TOMM34, C9orf72, RNPS1, AHNAK2,
NKX3-1, CLUH, DDX3X, CCNG1, ZNF678, CRYBG1, WWP1, ROBO2, CKAP5, PON2, VMA12, SPRED1, LSM11, ABCC10, SLC30A4, RPS6KA3, SLC22A17, SRPK1, SACM1L, SIDT1, MIDN, MAPK11, HADH, CANX, NCAPG,
UFL1, LIMD1, MTR, RDX, PAQR4, VTI1B, ARL8B, RAB40B, MAP1A, CTC1, TUFT1, TMBIM1, ZFHX2, BICDL1, ZBTB37, RTN4, PAFAH2, ADGRL1, RECK, ARL5A, AC116366.1, LAMTOR3, ANP32E, AAK1, AL139300.1,
KLHL15, PMP22, MAPK14, TBC1D20, TMEM183A, FNBP1L, FBXO3, MOV10, CENPT, NAA40, FRMD6, SALL1, SLC31A2, TRIM16, FOXK1, RIC1, COL12A1, MECOM, NDRG4, TFG, VANGL2, GABRA1, ATL2, POFUT1, CMTM4,
MADD, TSPAN3, COQ9, PITPNM3, ACP2, WDR43, PEX19, FXR1, RNF41, PNPO, FKBP10, CLCN3, MYADM, PPP1R14C, ETNK1, PIK3C2B, HTRA1, ATXN7L3, TMEM41B, PEG3, RHPN2, GIMAP5, SIPA1L2, WIPI2, PCDH1,
BRPF3, NRXN3, MTPAP, SH3BP5L, GPR180, PPP1CA, POLR3F, WASHC4, MYB, SREK1, DCTN1, SVIL, CDADC1, NUP210, POF1B, CLTB, ELMO2, ANKRD28, RAD9A, CNNM3, BAZ2A, ALPP, RNF114, GINS1, DCP2,
PXDNL, PPP2R1A, SLF2, PRKAB2, MAFG, PRKCD, VPS50, NIN, KCNK1, PRMT2IP, CAMKV, ARPP19, NPEPPS, CIAPIN1, DNAJC16, CREBL2, CLNS1A, STX17, RAMAC, ZSCAN25, LRPPRC, ARFGAP2, TNRC6A, CCDC28A, SEC61A1,
RBM20, DDT, SBF1, STK17A, RAB8B, TMEM161A, NKAP, PDK1, DCP1A, AKAP13, CEP20, UBE2Z, AP5S1, UNG, STMN2, PTPN3, MIER3, LRIG1, SCARB1, BAG4, TMEM184A, ACOX1, EFNB1, TGIF2, DPAGT1,
IPO9, ARIH1, SPOUT1, MRPS23, FBXW11, ZNF623, RAPH1, ZBTB16, DDX21, CNBP, STAT5A, RRAGA, L1CAM, SNRPC, OMG, CEP350, RBM24, ALX4, SPCS3, ZBTB43, NEBL, RBL1, NT5C2, TRABD2B, PEX26,
YRDC, AL163636.1, TEAD1, EXOC2, PABPC4L, NFS1, PFKFB3, TIGAR, PDIK1L, PSAP, RUBCNL, SEMA6B, SYPL1, IST1, MRPS18A, RNF38, ABL2, FUZ, ARCN1, GANAB, SLAMF7, PIP4P1, TMED9, ZBTB34, CRIM1,
NEDD4L, NTN1, GCLC, SPRTN, SHROOM3, TOR4A, EEIG2, EXOSC2, UBE2A, GAK, MKLN1, LMBR1L, IKZF2, TBC1D24, OBSCN, RHOF, DNAJB4, LTBP3, CD44, LRCH4, BTBD2, ENTPD7, DCAF8, RELN, ALDH2,
WNK3, ZSCAN9, ZNF704, HIRA, PAWR, SETD7, SLC29A2, GNA12, SLC1A5, CAMTA2, RELT, PHACTR1, EVL, SLC10A7, SH3PXD2B, ITPR1, GPR107, SLC22A23, STMN4, NTRK2, MYO18A, TFCP2, ALDH3B1, AC026954.2, PTPN12,
DLST, THRB, PDCD11, SLC30A7, PSAT1, TGOLN2, CHMP3, BCL2L1, HYCC2, TPT1, HMGA1, AMMECR1L, ANAPC13, FHIP2B, TCF3, GNS, GIGYF1, TMEM245, LMAN2, KPNA4, TATDN2, RHOT2, TOMM6, NPR3, CGGBP1,
RIMOC1, EIF6, TTC39C, LATS1, DENND4B, CHPT1, PIEZO1, AHCY, CAMSAP2, RFK, CTH, UBE2V1, TRAPPC10, AC253536.7, PXN, ZNF367, TRAM1, MSN, ENTPD4, GATA4, HOXA10, ERGIC1, BLOC1S5-TXNDC5, AMOT, CDK19,
TULP3, DCTN5, OAS3, VAMP8, LARP1, MTPN, PNISR, TRMT112, CDC25A, UNC13A, KLHL26, VWF, SLC15A4, CYP27C1, PEX5, KCTD12, POLR1D, STARD13, RBM25, GPR27, GNG12, DOLPP1, VPS26C, PPIL1, AGO4,
SUPT16H, PDCD4, KCMF1, MKX, COL6A1, USP22, HOXD1, HDAC7, GID4, HIPK2, PHLPP2, HLA-DQA1, ENTPD5, TBX2, XPOT, ANKRD39, PROM2, NCOA4, USP44, ATF6, KLHL21, MORF4L1, SEH1L, ORMDL3, FLNA,
ZNF771, PARD6G, FCF1, KRAS, TAF8, RAB1A, NHLRC3, CREBRF, KCNC2, PAG1
